NONHSAG013844
Homo sapiens, miEAA, NPInter mature

microRNAs (62):
- hsa-miR-106a-3p
- hsa-miR-106b-3p
- hsa-miR-10a-3p
- hsa-miR-10b-3p
- hsa-miR-129-5p
- hsa-miR-1298-5p
- hsa-miR-132-3p
- hsa-miR-135b-5p
- hsa-miR-136-3p
- hsa-miR-139-3p
- hsa-miR-15b-5p
- hsa-miR-16-1-3p
- hsa-miR-181b-3p
- hsa-miR-186-3p
- hsa-miR-195-3p
- hsa-miR-199a-5p
- hsa-miR-199b-5p
- hsa-miR-202-3p
- hsa-miR-208a-3p
- hsa-miR-208b-3p
- hsa-miR-20b-3p
- hsa-miR-21-3p
- hsa-miR-212-5p
- hsa-miR-214-5p
- hsa-miR-22-3p
- hsa-miR-221-3p
- hsa-miR-28-3p
- hsa-miR-3167
- hsa-miR-3184-3p
- hsa-miR-320b
- hsa-miR-320c
- hsa-miR-320d
- hsa-miR-329-3p
- hsa-miR-335-3p
- hsa-miR-339-5p
- hsa-miR-340-5p
- hsa-miR-361-3p
- hsa-miR-362-5p
- hsa-miR-382-5p
- hsa-miR-410-3p
- hsa-miR-423-5p
- hsa-miR-424-5p
- hsa-miR-4262
- hsa-miR-433-3p
- hsa-miR-4429
- hsa-miR-485-3p
- hsa-miR-486-3p
- hsa-miR-488-3p
- hsa-miR-493-5p
- hsa-miR-495-3p
- hsa-miR-497-3p
- hsa-miR-499a-3p
- hsa-miR-503-3p
- hsa-miR-519d-3p
- hsa-miR-526b-3p
- hsa-miR-5688
- hsa-miR-582-3p
- hsa-miR-590-3p
- hsa-miR-6835-3p
- hsa-miR-876-5p
- hsa-miR-9-5p
- hsa-miR-93-3p
